Organism: Homo sapiens
Source: Enrichr library ARCHS4 Kinases Coexp
Set type: genes whose expression correlates most with the named gene across public RNA-seq samples
Resource: http://amp.pharm.mssm.edu/archs4

Genes (299):
LYN WARS1 IL3RA KLF6 ADPRH CASP1 HAUS4 GRN C1orf162 RNF19B IL6 CYRIB OSM TYROBP TMEM123 GNA13 MCTP1 GGTA1P HEXB CCR5 RPL7P32 IFIH1 METRNL IER3 ZNFX1
RPL7P26 GRAMD1A TREM1 NINJ1 RGCC NLRP3 CD274 BTK PDE4B TNFAIP2 ISG20 IL18 ARPC2 LY86 NBN FCER1G MS4A4A CEP20 DAZAP2 ADPGK CEBPB OSGIN2 TNIP3 CAPG MS4A3
GK PTPRE CD38 CD83 LST1 DYTN TLR2 CD40 TNF C19orf38 ANKRD28 PPTC7 BST1 COQ10B CD68 ARHGDIB TEC FCHSD2 GLIPR2 IL1RN MSC AMPD3 HLA-DPB1 TNFAIP3 MCL1
IL10 CTSO CXCL2 BID ARHGEF6 G0S2 SNX10 OR51K1P LPCAT2 EPSTI1 CTSZ FTH1 AHR SLC66A3 C3AR1 RNASE6 ACOD1 NMI FLT3 LRRC75A IL1A NEURL3 IRAK3 ETS2 BST2
GNA15 ZNF267 BCL2A1 EDEM2 ARL8B PYCARD DUSP10 MS4A6A NIPAL4 NFKB1 VAMP8 KMO FAM30B ZC3H12A SNRPEP2 CD300E STK26 RPL5P23 NOD2 PLAUR HUS1B LGALS9 CARD19 CXCL8 CCL8
KLF10 SLC31A2 CXCL3 CLEC2B SQOR RP11-85G20.1 TNIP1 BCL3 NFKBIE KCNN4 ATP8B4 SH2B3 RPL7P33 N4BP2L1 CREG1 SAT1 GBP1 PARVG IRF5 CLEC4E MYD88 CD2AP NAMPTP1 ADGRE2 TICAM1
WASF2 LILRB4 ELF1 NRROS RP11-771F20.1 TFEC EHD1 TNFSF13 NFKB2 ADORA2A ETF1 SLC15A3 CASP4 CYSLTR2 GPR84 PTGS2 CD33 MYO1G RNF144B FOSL2 FTL MFSD1 CMTM6 CD80 SMIM3
SERPINB1 CSGALNACT2 IL15RA MMP19 EMILIN2 H3-3B PPIF RP11-477E3.2 DHX58 RP11-507K12.1 HLA-DMA CTSS SOD2 HBEGF MS4A7 AC090453.1 RPS3AP39 CD86 LACTB GBP2 PIK3R5 LAIR1 HIF1A PSMC1P2 HLA-DRB1
RSAD2 OSCAR CNOT8 GSTO1 TNFAIP6 HLA-DPA1 DRAM1 PAN3 ANXA1 SERPINB2 SAMSN1 GPR183 GPR132 SLAMF7 TBXAS1 SOCS3 DUSP23 ATG3 SPHK1 RILPL2 LAP3 HLA-DRB4 PLSCR1 GCH1 HSD17B11
SAMD9 PSTPIP2 SERPINB8 IRAK2 CCRL2 EAF2 PILRA PCDHGA10 RELB CALHM6 CLEC12A CETP LCP2 IL1B DUSP5 IFI35 RELT HLA-DRA NAP1L1 METTL18 SIGLEC1 CXCL16 PNP NFKBIA SRGN
CXCL1 CH17-264B6.4 CCL3L3 ETV3 SKAP2 RP11-548N1.1 CPVL CD74 LAPTM5 SLC2A6 PLEK RAB20 TNFAIP8 PELI1 TPP1 PLK3 FAM30C ATF3 HLX RP11-12A2.1 AC013444.1 AIF1 ZNF85 PIM3 EIF3E
SNX2 PARP12 CSRNP1 WTAP RAP1B OASL CCR1 PFKFB3 IFNGR2 TRIM25 HLA-DRB7 CAT TRAF1 ICAM1 RBM27 LYZ PIK3AP1 LILRB2 NFKBIZ STX11 IL27 IGSF6 AREG IL10RA

Gene set: RIPK2 human kinase ARCHS4 coexpression
